Curated Gene Ontology annotations of one organism
Evidence codes: EXP inferred from experiment; ISS sequence or structural similarity

cytoplasm (cellular component, GO:0005737)
- TPS3 (Sesquiterpene synthase TPS3): located in, ISS
- TPS1 (Sesquiterpene synthase TPS1): located in, ISS
- TPS2 (Sesquiterpene synthase TPS2): located in, ISS

(-)-E-beta-caryophyllene synthase activity (molecular function, GO:0080016)
- TPS1: enables, EXP PMID:26858282

germacrene-A synthase activity (molecular function, GO:0034005)
- TPS3: enables, EXP PMID:26858282

Organism: Xanthium strumarium
